# TPRKB

Organism: Homo sapiens
Source: Harmonizome dataset Pathway Commons Protein-Protein Interactions
Set type: interacting protein
Association: protein-protein associations from low-throughput or high-throughput protein-protein interaction data
Measurement: association by data aggregation

TP53RK binding protein.  (NCBI Entrez Gene Database, 51002)

Genes (40):
SH3GL1, RANGAP1, PATJ, THG1L, HSPBP1, IPO11, LAGE3, DBNL, UBC, ARPC1A, OSGEP, SMS, ARPC2, NIF3L1, NUP43, TRMT1, UBE2S, ARPC4, RAD52, SH3GLB1, P3H1, ACTR3, LPP, ARPC5, RPA2,
AGFG1, LAP3, HSF1, PRKACB, CALU, METTL1, BAG3, ARPC1B, HNF4A, KIFBP, GON7, TPD52L2, TP53RK, PRAME, ACTR2

Link: http://www.ncbi.nlm.nih.gov/gene/51002
